Organism: Candida dubliniensis CD36
Source: Gene Ontology annotations
Aspect: biological process
Evidence codes: IEA electronic annotation

Genes annotated directly: acts upstream of or within, IEA (4):
ADA2, HOG1, PTC1, RCK2

Further genes annotated to more specific terms (2):
- CBK1 (serine/threonine protein kinase)
- FLC2 (flavin adenine dinucleotide transporter)

GO term: cellular response to osmotic stress
Any process that results in a change in state or activity of a cell (in terms of movement, secretion, enzyme production, gene expression, etc.) as a result of a stimulus indicating an increase or decrease in the concentration of solutes outside the organism or cell.
Identifier: GO:0071470
Synonyms: cellular osmotic response; cellular osmotic stress response
Parent terms: is a response to osmotic stress; is a cellular response to chemical stress; is a cellular response to abiotic stimulus
Child terms with annotated genes: cellular response to salt stress (1); cellular hyperosmotic response (1)
